Cell type: Tumor‐associated macrophage (TAM), Skin, Melanoma
Species: Homo sapiens
Database: CellMarker 2.0
Papers: Midkine rewires the melanoma microenvironment toward a tolerogenic and immune-resistant state. Nature medicine 2020 (PMID 33077955)
Tissue: Skin
Condition: Melanoma

Marker genes (1):
- CD163 (CD163 molecule): experiment (PMID 33077955)
